Set: GOBP_NEGATIVE_REGULATION_OF_ADAPTIVE_IMMUNE_RESPONSE
Species: Mus musculus
Database: MSigDB 2026.2.Mm, GO biological process
Description: negative regulation of adaptive immune response
Exact source: GO:0002820

Members (73):
4930438A08Rik, Ahr, Alox15, Arg1, Ascl2, Bcl6, C4bp, Cd160, Cd274, Cd46, Cd69, Cd80, Ceacam1, Clec4g, Cr1l, Cr2, Dusp22, Fbxo38, Fcgr2b, Foxj1, Foxp3, Havcr2, Hfe, Ifnb1, Il1rl1,
Il2, Il20rb, Il27ra, Il33, Il4, Il4i1, Il4ra, Il7r, Jak3, Klhl22, Klrd1, Lag3, Lao1, Lgals1, Loxl3, Mapk3, Muc4, Nckap1l, Ndfip1, Nod2, Parp3, Pdcd1, Pf4, Ppp3cb, Prkaa1,
Ptpn6, Ptprc, Rc3h1, Rc3h2, Samsn1, Slamf1, Smad7, Spn, Stat5a, Susd4, Syvn1, Tbx21, Tnfrsf14, Tnfsf18, Tnfsf4, Ufl1, Usp5, Vsir, Ywhag, Zbtb7b, Zc3h12a, Zdhhc9, Zp3r
